YARS1-related multisystemic disease
Homo sapiens, Orphanet rare diseases and associated genes

Identifier: ORPHA:727861
Parent terms: is a Other metabolic disease; is a Neurometabolic disease; is a Rare syndromic intellectual disability without multiple congenital anomalies/dysmorphic syndrome; is a Rare metabolic liver disease

Associated genes (1):
- YARS1 (tyrosyl-tRNA synthetase 1): disease-causing germline mutation(s), PMID:40608960 PMID:34536092
